GO term: arachidonate omega-hydroxylase activity
Species: Rattus norvegicus
Database: Gene Ontology annotations
Description: Catalysis of the reaction: (5Z,8Z,11Z,14Z)-eicosatetraenoate + O2 + reduced [NADPH--hemoprotein reductase] = 20-hydroxy-(5Z,8Z,11Z,14Z)-eicosatetraenoate + H+ + H2O + oxidized [NADPH--hemoprotein reductase]. (5Z,8Z,11Z,14Z)-icosatetraenoic acid is also known as arachidonic acid is also and 20-hydroxy-(5Z,8Z,11Z,14Z)-eicosatetraenoate as 20-HETE.
Identifier: GO:0052869
Synonyms: arachidonic acid omega-hydroxylase activity; arachidonic acid:oxygen 1-oxidoreductase activity
Parent terms: is a oxidoreductase activity, acting on paired donors, with incorporation or reduction of molecular oxygen, reduced flavin or flavoprotein as one donor, and incorporation of one atom of oxygen
Aspect: molecular function
Evidence codes: EXP inferred from experiment; IEA electronic annotation; IMP mutant phenotype; ISO sequence orthology; ISS sequence or structural similarity

Genes annotated directly (9):
- Ahr (aryl hydrocarbon receptor): enables, IMP PMID:19889059
- Cyp2u1 (cytochrome P450, family 2, subfamily u, polypeptide 1): enables, ISS; IEA; ISO
- Cyp4a1 (cytochrome P450, family 4, subfamily a, polypeptide 1): enables, EXP PMID:10362749; EXP PMID:10620324
- Cyp4a8 (cytochrome P450, family 4, subfamily a, polypeptide 8): enables, EXP PMID:15618658; IEA
- Cyp4f1 (cytochrome P450, family 4, subfamily f, polypeptide 1): enables, EXP PMID:14634044; IEA
- Cyp4f18 (cytochrome P450, family 4, subfamily f, polypeptide 18): enables, ISO
- Cyp4f4 (cytochrome P450, family 4, subfamily f, polypeptide 4): enables, EXP PMID:14634044; IEA
- Cyp4f40 (cytochrome P450, family 4, subfamily f, polypeptide 40): enables, ISO
- Hmox1 (heme oxygenase 1): enables, IMP PMID:19889059

Shown not to apply (1):
- Cyp4a1 : enables, ISO
